Set: GOBP_TELOMERE_MAINTENANCE_VIA_RECOMBINATION
Species: Mus musculus
Database: MSigDB 2026.2.Mm, GO biological process
Description: telomere maintenance via recombination
Exact source: GO:0000722

Members (14):
- Brca2 (breast cancer 2, early onset)
- Ercc1 (excision repair cross-complementing rodent repair deficiency, complementation group 1)
- Ercc4 (excision repair cross-complementing rodent repair deficiency, complementation group 4)
- Nsmce2 (NSE2/MMS21 homolog, SMC5-SMC6 complex SUMO ligase)
- Rad50 (RAD50 double strand break repair protein)
- Rad51 (RAD51 recombinase)
- Rad51c (RAD51 paralog C)
- Rad51d (RAD51 paralog D)
- Smc5 (structural maintenance of chromosomes 5)
- Smc6 (structural maintenance of chromosomes 6)
- Tep1 (telomerase associated protein 1)
- Terf2 (telomeric repeat binding factor 2)
- Tert (telomerase reverse transcriptase)
- Xrcc3 (X-ray repair complementing 3)
